GO term: alpha-ketoglutarate transport
Species: Candida albicans SC5314
Database: Gene Ontology annotations
Description: The directed movement of alpha-ketoglutarate into, out of or within a cell, or between cells, by means of some agent such as a transporter or pore.
Identifier: GO:0015742
Synonyms: 2-oxoglutarate transport
Parent terms: is a dicarboxylic acid transport
Aspect: biological process
Evidence codes: IBA biological aspect of ancestor

Genes annotated directly (1):
- YHM2 (Yhm2p): involved in, IBA
